# Status Dysraphicus

Organism: Homo sapiens
Source: Harmonizome dataset DisGeNET Gene-Disease Associations
Set type: disease
Association: gene-disease associations curated from genetic association studies
Measurement: genetic association by data aggregation from genome-wide association and other genetic association studies

Genes (12):
CCL2, CFL1, CHKA, FGFR2, MTHFR, PAX3, PCMT1, PCYT1A, PDGFRA, PON1, TXN2, VANGL2

Link: https://www.disgenet.org/browser/0/1/0/C0038219
